hereditary spastic paraplegia 72
Homo sapiens, GenCC gene-disease validity submissions

Identifier: MONDO:0014282

Genes (1):
- REEP2 (receptor accessory protein 2): moderate (semidominant, Ambry Genetics); moderate (autosomal dominant, Ambry Genetics); strong (autosomal dominant, Labcorp Genetics (formerly Invitae)) PMID:2438863 PMID:24388663; strong (autosomal recessive, Labcorp Genetics (formerly Invitae)) PMID:24388663 PMID:24482476; 2 more
